Organism: Macaca mulatta
Source: Gene Ontology annotations
Aspect: molecular function
Evidence codes: IBA biological aspect of ancestor; IEA electronic annotation

Genes annotated directly (2):
- MAP2K4: enables, IBA; IEA
- MAP2K6: enables, IBA; IEA

Genes annotated directly: enables, IEA; IBA (4):
MAP2K3, MAP2K1, MAP2K2, MAP2K5

Genes annotated directly: enables, IEA (5):
PAK3 EVI5L MAP2K7 BRAF MAP3K7

GO term: MAP kinase kinase activity
Catalysis of the concomitant phosphorylation of threonine (T) and tyrosine (Y) residues in a T-X-Y motif in the activation loop of a MAP kinase (MAPK) substrate.
Identifier: GO:0004708
Synonyms: ERK activator kinase activity; MAPK activator activity; MAPKK activity
Parent terms: is a protein serine/threonine/tyrosine kinase activity
